microRNA set: NONHSAG022252
Species: Homo sapiens
Database: miEAA, NPInter mature

microRNAs (2):
- hsa-miR-202-3p
- hsa-miR-331-3p
